Organism: Schizosaccharomyces pombe
Source: PomBase single-locus phenotype annotations

Genes whose perturbation gives this phenotype (2):
- fus1 (formin Fus1): fus1N-cdc12C (fusion_or_chimera, Not assayed or wild type, microscopy) PMID:35673994
- ste7 (meiosis specific arrestin family membrane adaptor Ste7): sms1-4E (amino_acid_mutation, Not assayed or wild type, microscopy) PMID:41844616; sms1-22E (amino_acid_mutation, Not assayed or wild type, microscopy) PMID:41844616

Further genes annotated to more specific terms (12):
acp1, acp2, arp1, cdc8, dhc1, map3, myo51, myo52, num1, rgs1, rng8, rng9

Phenotype: abnormal protein localization during mating
A cell phenotype that affects the localization of a protein in a cell during conjugation with cellular fusion. A protein may be observed in a place where it is not normally found, absent from a place where it is normally found, or both.
Identifier: FYPO:0005989
Synonyms: abnormal cellular protein localisation during mating; abnormal cellular protein localization during mating; abnormal protein localisation during mating; abnormal protein localization during conjugation with cellular fusion
Parent terms: is a abnormal protein localization
Child terms with annotated genes: abnormal maintenance of protein location in cell cortex of cell tip during karyogamy (3); abnormal protein localization to actin fusion focus (10)
